# FOXA1

Organism: Homo sapiens
Source: miEAA, NPInter mature

microRNAs (2):
hsa-miR-212-5p, hsa-miR-93-3p
